# heart (part 2 of 2)

Organism: Homo sapiens
Source: Harmonizome dataset TISSUES Text-mining Tissue Protein Expression Evidence Scores
Set type: tissue
Association: protein-tissue associations from automated text-mining of biomedical literature
Measurement: association by text-mining

1: A hollow muscular organ of vertebrate animals that by its rhythmic contraction acts as a force pump maintaining the circulation of the blood. 2: A structure in an invertebrate animal functionally analogous to the vertebrate heart. (BRENDA Tissue and Enzyme Source Ontology, BTO_0000562)

Genes, continued:
SFTPC, HSD17B1P1, COX5B, PITX1, FGD5, SLC6A4, DNMT1, ATP1A3, KLK15, MGST1, FHOD3, PCSK9, GCNT2, SNRNP70, NTF3, ZMIZ1, SELENOW, CLDN3, PSRC1, NOVA2, CACTIN, KHK, NOS1AP, RCHY1, CD109,
TPH1, EPHA1, CMKLR1, SLC2A12, PNPLA8, PIGP, PTPRM, TBX4, ACSS1, FICD, GNB3, PLAUR, EPHA3, RBFOX1, TRIB3, GOT1L1, TRAF3IP2, NDST1, SH3BP5, AKR1A1, HSF4, SDHB, EPHB3, ARSH, SERPINA10,
CISH, FOSB, LIMK1, OR10K1, CDH11, EPC2, PIK3CA, BMI1, FZD1, FGF17, SPSB1, HDAC7, HRH3, SLC2A9, TIRAP, NOD1, STAT2, FKBP7, RNH1, FKBP9, CACNA2D1, ACTA2, SOCS2, IVD, CLU,
MMP11, SMO, OR4F29, COX8A, FKBP4, NCOA1, ACAA2, UQCRC2, SULT2A1, AK2, IGFBP6, ME1, MYLK2, CANX, A1BG, PAK4, SCN4B, SLC5A5, SMARCA2, ZFPM1, PTPRN2, RECK, BAG3, NDRG1, WIPF2,
RCAN3, H4C3, H4C2, H4C1, H4C6, H4C5, H4C4, H4C12, H4C11, H4C9, H4C8, H4C15, H4C14, DUSP5, NFIX, TEAD3, FABP9, LMF1, BTNL2, SLC10A1, ST3GAL3, H4C13, H4C16, TLR7, YWHAZ,
NPAT, BTC, SALL1, CMYA5, HOXD9, IFNA2, SRSF2, SOS1, S100A12, DAB2IP, ASXL2, ADAM8, SALL4, SLURP1, E2F1, BET1, RAET1E, CLCA4, MFAP5, ABCA9, PANK1, TLN2, SOX4, AASS, SERPINB8,
GJB2, LMOD3, CGN, EFEMP1, GRB10, RAG2, GADD45A, MUC1, CCL4L2, F13A1, NBPF10, PREP, MRTFB, PCSK6, SHD, ASL, FLRT2, MPL, THAP5, TMOD4, MIR223, LAD1, LOXL2, AATF, PURB,
FOXP1, KCNA10, THUMPD1, LARGE2, ADCY1, RHO, TXNDC9, SLC4A1, HVCN1, SLC31A2, CCL4L1, SCN10A, FKBP3, LIMS2, S100A6, IGLV5-48, ADCY3, CLCA1, CRIM1, ARHGEF15, ABCC5, DKK3, ARHGEF16, SLC30A2, CD1C,
LMCD1, IL17RC, HES5, PLIN4, MYOF, IL5, TNFSF9, CLCN6, HOXA5, NLE1, GALNS, MIXL1, SRR, RBP4, TGFBR3, IGLV9-49, ZFR2, GYS1, LIMS3, CPE, SERPINF1, AFDN, CYB5A, USP5, CELF4,
SCG2, SP6, TRPV2, EDF1, TGM1, CCN5, ABCC4, DDC, LTA4H, CCNB1, PDPK1, ACOT13, BIN1, ATP5F1D, MAP2K7, PPP3R1, SSB, CDIPT, EPHA7, LARGE1, MCOLN1, ADSS2, FDPS, PDE1C, SQSTM1,
LAMA5, KLRC3, NACA, AKT3, ACADM, GRP, ZFYVE9, NDRG2, RO60, FADS1, GATA3, B4GALNT2, MAMDC4, TXNDC17, MAF, GPR176, FCGR2A, ADCY4, APOC1, SCX, ZKSCAN7, EZH2, STX4, ATP2B4, SFTPB,
DCPS, TOP1, MAP2K2, SLC2A8, NFKBIE, SLC35E2B, CCR6, OLFML3, AURKA, MYF6, HEXA, DROSHA, MT-ATP8, LSR, SIK1, FZD2, SRPX2, MEFV, VDAC2, ACACA, IGBP1, MARVELD3, STAT4, NUS1, TNFSF11,
YWHAB, NGB, PLXNA1, AURKB, GARIN1B, ATP1B1, LRGUK, PGD, SCUBE1, RBPMS, ASPN, FMOD, TP63, CSNK2B, NR4A3, PLD2, PDHX, KCNK3, OGA, ATG12, SEMA3D, SLC12A1, P2RX3, SKAP2, TWNK,
PCDH12, SMURF1, TSPAN12, ODAD1, HSD17B6, KLHL27, ADGRV1, MBNL2, ENPP2, PHB2, ACSL3, GADD45B, GREM1, CTSV, PRKACB, KRT15, ADGRB1, DAPK1, COL13A1, GBA1, NME1, GSK3A, MIR19A, KCNAB2, PDIA3,
SEMA6C, INVS, IRF7, P2RX2, FGFR3, UTS2B, TFR2, CAPN3, PPA2, SNTA1, NRG2, C5, IMPDH1, WDR26, CHST2, CD24, FDFT1, SERPINA3, ATP1A4, C5AR2, CELSR2, AVPR2, ACAD9, SSTR4, AHSP,
ACADS, ALDOC, HSPG2, TREM1, MAPK10, ARHGEF25, PNMA1, KLHL2, PPP1R14A, CD81, AADACL3, NEO1, CYP2D6, IGFBP4, WASL, APOO, MTM1, FERMT2, TYR, AGGF1, TRADD, SHOX, FUT5, TAS1R1, MAP4K5,
HSH2D, RNF112, LRSAM1, PYM1, ETFB, GSTM1, MYH7B, SPG7, HADHB, CCDC22, CEP76, ADA2, CFAP299, NTMT1, SLC67A2, SUSD1, CC2D2B, TMEM126B, COX17, GRHL1, CYREN, LRP2, ACOT2, IGLV1-50, PTK7,
TJP3, NDUFS3, VDAC3, ICMT, SMOX, AARS1, IRX3, KCNB1, WNT6, SET, TRIM55, AP1M2, GINS3, PDE4B, ITGB5, AQP8, CD33, NFIC, CD82, RGS1, CCL1, HTR2B, CD6, ACTN4, PLIN2,
HTN3, FKBP6, QKI, SLC6A8, PLCL1, HSP90AB1, LMNB1, SUMO1, HHEX, TDG, MRPS7, FBP1, BRD4, LPAR2, PDE4DIP, GAN, YWHAG, BCAT1, MIR22, ZNF74, FGF13, MGST3, SRRM1, GAST, PYY,
FH, ANGPTL5, CHD4, GUK1, YWHAE, BCAR1, CDK6, ACSS3, NDUFA9, FKRP, TESC, NGDN, SREBF2, DDOST, PALLD, CHST3, GP9, CD74, NINJ1, USF2, UGCG, GCK, TSR2, IHH, XPO1,
PDLIM2, CYP2D7, OCM2, FSCN3, KCNQ5, TMEM100, KLK3, TNPO3, LIMS1, PLEC, CHST1, PLCB1, OCM, PAMR1, ISM1, NKX2-3, GSTP1, DNAJC1, ATP1A2, ASGR1, TACC2, CD5, VGLL2, FERMT3, EGR3,
THBS3, NTSR1, CEBPB, PARK7, PVR, TNFSF14, ANKRD23, CHRD, IL19, NLRP1, SNX17, RGS16, PGM1, SLC9A3, MELTF, NRG4, SEMA6A, PRKDC, EPS15, ARF1, KLHL31, PAOX, CSH2, AKR1C3, CITED4,
WRAP73, VANGL2, RPL5, FOXA2, BTK, DLST, DHX9, MAZ, TPRG1L, RHAG, GNAI3, FOXP4, PIGC, CFC1, RUNX1T1, CTSK, PKD1L1, PCOLCE2, NID2, PARVB, SHC1, RPL29, ME2, SNAI1, NAB2,
ACAN, MEOX1, PDP1, MCF2, SKP1, LRG1, CYP27B1, TPT1, PTGES2, POLI, MYOC, DSTN, GP2, PNKD, CELF2, SRL, TRAPPC9, CDK11A, SEPTIN5, COMP, SSTR2, CCK, ABCA8, ECI2, DIO3,
PCSK7, FAT1, PRSS3, ATL3, SGPP2, NKX2-6, SLC43A2, PARP15, LXN, CRIP2, GCDH, BLVRB, INTS11, VIM, GET4, AOX1, GPR83, NPR2, SLC2A6, MYCN, METTL13, CCN6, ITGA9, GRK1, PLOD1,
ANGPTL6, BUD13, KRT8, DENR, HSD3B1, CNBP, TSR1, ZNF699, SLC7A11, PEG10, MGAT3, NFIA, SGO1, IL18R1, ADAMTSL3, EP300, EPHX1, BCAN, PKD2L1, CDK1, AFF2, IGLV1-44, ECM1, CSH1, ALDOB,
MIR217, PTX3, PPP1R15A, RANGRF, TPGS2, LTBP1, TLN1, PRMT1, ATP7A, ACLY, CCDC85B, DST, NELFA, CDO1, SGCE, KCNC4, RNASE2, TNNT3, KCNG1, PFKFB1, QRSL1, HCCS, SPN, ATG4C, SFTPD,
KCNMB1, PRODH, NCOA6, PANX1, PCYT1A, DAP, CALCB, CHST4, OTC, RPLP0, SOCS1, FRMD6, OXSR1, NEDD4L, CSN2, LGALS2, SOX11, IL7, CAD, GYPE, TFB2M, PLGLB1, CDON, PDCD1, COLEC12,
MIR145, SLC40A1, TTC33, PGC, GCNT1, KCNA6, MMP28, PRIMA1, GUCY1B1, REM1, SSBP1, ACVR2A, SSTR5, FKBP5, GFER, FNDC1, RAB1A, EHF, CARS1, SIM2, KLRK1, YWHAH, IGHV3-11, NUP85, FABP5,
ARPP21, ISG20, GGCX, MECP2, VGLL4, ACADL, PCDH1, CAVIN2, LGALS8, PPRC1, SLC2A11, E2F3, ISG15, HDAC6, KCTD10, FBLIM1, OSGEP, ACADSB, HHIP, IMPA1, CCL23, RIN2, CD2, HAVCR1, FOXH1,
NHLRC1, TRPM3, CD7, C18orf54, PLEKHM3, PARM1, LEF1, NDUFS2, FHOD1, HAS3, TP73, ADSL, PTGER3, IL7R, CA6, FECH, CTNNA1, HPGD, S100A11, LALBA, NAV2, TLR5, KRT19, EXOC3L2, CD27,
ANTXR2, IFI30, B3GALNT1, SHROOM4, CFHR3, NFIB, DHRS7C, HIRA, TUBB, YOD1, CYFIP2, MN1, CELSR3, MGAT4C, CCL22, ENHO, RAP1B, OGG1, TNFRSF18, LYN, AQP2, ARHGEF2, CDH4, SAV1, PIM3,
TNFRSF14, FAP, ARSB, SCPEP1, ALDH6A1, SLC7A5, FARSA, CHKA, DHODH, RAB11B, SLC4A7, CCR8, ZDHHC23, PAX2, CCDC88A, HHATL, PLXNA2, IFT20, S1PR5, DCTN4, PTCD2, GYPA, NOTO, ADAM9, EGLN1,
ASB14, PRDX4, IFITM1, TLR8, TMEM254, DEFB135, PLAC9, OSGEPL1, DYDC2, DEFB134, EFNA2, ATP5ME, HMGA1, TMEM18, ITGAX, HOXB5, SPPL2C, NDUFB9, ISCU, SRPK3, FER, COXFA4, TALDO1, GC, VAMP3,
CFAP74, INSIG2, SMPX, RND1, LRRC38, PLCD1, VAMP5, TRIP10, RYK, NAP1L1, MED13L, DAO, SMIM14, CALB2, TSHR, NXT2, TSN, NOD2, DLC1, RPL35A, TOMM20, AGAP2, KCNK6, CD177, CDKN2B,
FOXN1, PLXDC2, CCDC91, PIAS4, SRPX, SULT2B1, DHCR7, FGFBP1, SUMF2, SPRY2, TMEM182, RALGDS, NADK, GFM1, HTR1A, KERA, EXTL3, CSNK2A1, BHLHE40, GIP, TBX6, NR0B1, PYGO1, EWSR1, MEN1,
STK38L, RORA, SLC38A2, TFCP2, ADH5, NLRP10, ALOX12, GLG1, NUMB, CRIP1, MKKS, CRYAA, CRLS1, SCNN1D, SLC27A4, APOL1, PLIN3, CSRP2, STAR, GABARAPL1, KEL, FPR1, MIR27B, CORT, NCKIPSD,
KRT7, STX8, SMAD9, CNGA2, C16orf82, ARF4, KCND1, ABCB8, MECR, KCNN1, PIK3C3, LPIN1, CLEC1A, NT5C2, CHRDL2, HLA-DPB1, PDLIM7, DBI, TPMT, NCK2, NAA10, APOBEC2, PCOLCE, RPS17, KCNQ3,
ZEB1, SERPINA6, REST, GANC, MALL, HIF3A, NECTIN2, AGXT2, SCML1, CFC1B, ZPR1, CEL, MANF, PPM1B, SLC7A1, ADH1A, CNGB1, H2AC20, SRRM2, MMRN2, H2AC18, H2AC19, POU2F3, MYB, HTR1F,
KCNN2, SLC5A7, MATN1, ARHGEF7, IMP3, ABCA10, TMEM207, ENKUR, EFNA3, NOX3, KCNB2, CLDN12, TOX2, RTKN, MICU2, SECTM1, SLC15A3, B3GALT4, UBE2D3, F2RL2, EGFL6, PCP4, SLC15A4, ABCA5, DYRK3,
NSL1, ABCA2, TVP23B, HOXB2, PLB1, RCN1, EOLA2, CLCF1, MEGF9, P4HA2, TNFRSF6B, IPPK, ARL5B, PKIA, CCR10, HOXD8, AFTPH, HTR1B, CARD16, POPDC3, PIN4, CYSLTR1, ARPC2, THSD7A, SAMD8,
CORO1B, GPS2, APOBEC3A, LRCH1, MFAP2, PRPSAP1, CEACAM3, CEMIP2, HOMEZ, SKIC2, KNDC1, ENOX1, MAP3K10, LIPN, RASGEF1C, NR1I3, PRR16, NBPF8, DDA1, SNTB1, GGTA1P, SLC35F2, SPR, BEND2, CLPB,
HOXD10, EIF3M, DUSP16, PPFIBP1, SLC7A2, INTU, PPIL1, APOBEC3B, PDZD4, MANEA, RASGRP2, OAZ3, CPD, SLC22A4, INIP, PATE1, TSPAN17, ZNF83, ARB2A, CAPZA3, ZMYND8, C1QB, PHYHIP, C1D, TSC22D1,
CPLX4, DUOXA1, HBP1, DGKE, CACNB1, FERMT1, FIS1, MYBPH, EFNA4, EML1, SNN, CAMK1, SRA1, AHSA1, TCIM, HTR1D, TOMM40, TNFAIP8, ARID2, PKN3, NEK6, GFRA2, SLC22A20P, MSL2, SEPTIN2,
RAB39B, OR13C4, CNR2, PHACTR1, TOX, CLN5, TRAF1, WEE1, CNTN2, TMED4, CSNK2A2, HOXD1, BACE2, MNAT1, DNAI1, PINK1, ABCA3, GPR39, TNNC2, OR10X1, ERF, GAR1, SLC38A5, GNAI2, GPR79P,
CSRNP3, CSDE1, TERF2IP, KCNAB3, SLC16A8, KRT83, TSPAN15, RNASE4, TSPAN14, ATG13, ATP5MF, COPS6, E2F8, WTAP, BBX, MATN2, CSHL1, RHOBTB1, SON, ACKR3, PIAS1, STXBP3, PRKACA, GIT2, NDUFC2,
WRNIP1, ADRA2B, PRSS23, SNX24, NTPCR, RBPJL, CDK5RAP1, MOSPD1, CD300LG, ITGBL1, SETD7, CYYR1, ATP5MG, RND3, RXFP4, BTNL9, XG, SLC6A11, ADAMTS18, HEPH, SLA2, APEX2, DEPP1, PPP2R3C, HHIPL2,
MAP1LC3B2, SRSF4, IFI6, MRPL58, NUDT6, CCL26, DOHH, HTR7, LTBR, DAPK3, OCA2, HOXD4, EXOC2, AKT1S1, CCS, SLC25A1, SUSD6, MAN1C1, ATG4A, ENTPD6, HBG2, ATG4D, USP1, JKAMP, CDC42EP1,
NFKB2, ECHDC2, NCF4, NCKAP5, SAMD4A, ERAP2, TNFRSF4, ZC3H12C, RAB34, HHIPL1, C1QC, FKBPL, PRKD2, CIC, ITM2A, MRGPRE, UBE2D2, OAZ1, ZKSCAN1, MAK16, MEIS2, AP2A2, MIR10B, ZBTB48, ADGRG3,
NR1D2, WWP1, TGIF1, TSC22D3, PLD5, SLC37A4, UBXN11, PPP2R2C, MCL1, RPA1, CCDC34, TSPAN33, ZNF444, DNTTIP2, MARCKSL1, PANK4, SYNE3, CHAC1, ALDH8A1, ARHGAP25, KCNG2, TXNRD3, H1-10, RAB5B, RHOT1,
RAD9B, MYH4, ZNF23, EPHB1, EQTN, PCF11, NKIRAS1, NOXA1, STX1B, MARCHF6, HAPLN1, CLDN16, ADAMTS8, DLX4, CYP2U1, CAMK1G, RIC8A, MGA, PWP1, ETHE1, RNF207, KIAA0753, PRPF19, SPATA21, GAPVD1,
MSMO1, NCS1, MIR214, KIFBP, COL12A1, STEEP1, ST3GAL1, KCNJ6, DCTN2, FUT1, ZCCHC7, GPR45, AP1B1, RAP2A, BRAP, LRRC25, TWF1, MARCO, PFDN4, GLRA2, ANGEL1, RAB35, DYNC1I2, IGLV1-51, UTP25,
NHERF2, GRK3, ARAP3, CGNL1, APOBEC3F, PDCL3, ELL, OR5K1, SMARCD1, DPY19L1, AARD, PKP4, COL2A1, COMTD1, SLC22A16, INPP5J, MOSPD3, MPZL1, TK2, PGAP3, NTM, KIR2DL4, PHF5A, RPS2, TAB2,
POU2F1, CACNA1D, UGP2, HABP4, MNT, SDHAF3, EIF3I, BTRC, CROCC, ARR3, WNT7A, CCNG1, CELSR1, FLAD1, FBXL15, TMEM51, SORBS2, SCAND2P, TMEM70, MOAP1, PHF21A, GRAP, PKD2L2, ODAM, ADAMTS12,
MARCHF1, HJURP, EPHA6, CPSF4, CACNA2D2, COXFA4L3, DAAM1, MAP2K5, PALD1, CCP110, SENP8, USP11, SORL1, SGPL1, GPAA1, PRRX1, CKAP4, ELMO1, BRINP3, FAM131C, PLPP4, RPL13A, EIF3E, TIFA, MAN2B1,
GIN1, ACTG2, IL1R2, DNAJA4, XAF1, DKK2, JMJD1C, SSX2IP, TTC34, SLC4A11, ST7, ARL15, UBE2G1, COL5A2, DR1, E2F7, PTP4A2, MMACHC, TSPAN2, SLC39A2, GJA8, TUBGCP4, PRM3, IRX2, PEX12,
ZFYVE1, PON3, ELMOD2, SLA, HSPA14, PPP6R2, CINP, ARL6IP5, PITPNB, ESCO1, ABHD5, IDE, DHH, SLC16A5, SLC39A14, MSMP, BIRC6, RHOV, IGLV3-19, MANEAL, KCP, ATP10A, NEFM, BIN2, MINK1,
IRX6, RRP12, MON2, WNT7B, SGSM3, TFAP2B, ADM5, HTR2A, GLRX2, URB2, BEAN1, AFM, SLC25A43, RHOF, PITPNA, ADAR, PSMC3, ITPKC, PIGS, RSPH1, ADGRL1, GOPC, RARB, NASP, RPL30,
TRIP11, RPS5, HNRNPD, WSB1, LCP2, RPS6KA2, CENPA, CFAP251, DHCR24, APEX1, TMED10, ITIH3, VNN3P, FANCB, CHORDC1, RHPN2, NLRP4, UBE2I, AVIL, HLX, CCNL2, SP3, BANP, ABL2, SEMA4B,
LPXN, ARHGAP29, KCNH4, ANO1, SEC31A, ARHGEF26, BAMBI, ACTR2, SCYL3, ARL5A, MDM4, HNRNPH1, C1orf174, LMO3, CNOT7, SLC35A3, PIM1, ATP2C2, ATG9A, GZMH, CNDP2, DDX46, NAPA, HNRNPAB, STK35,
DEPDC1, LVRN, RFC5, MAN1A2, CDCA8, ENTREP3, EMP2, AMT, ATP6V0C, BRI3BP, MIR25, BTN2A1, OPCML, ULBP3, WNT3, PDCD1LG2, NDUFB5, MAP3K11, BMPR1B, GOLGA5, SLC39A8, NECTIN3, FARSB, ASAP2, SUPT20H,
SCUBE3, PML, FBLN7, RPS18P12, COL15A1, TMEM45A, GJC2, GPR148, RPS18, RFC3, PRMT2, ZNF71, SEPTIN11, PES1, PCDH18, RNPEP, CDC23, NRXN2, SYCP3, MSR1, KCTD13, RFC4, THRAP3, ACVR2B, C1orf167,
ANXA8, HOXC9, LILRA6, MAP1LC3A, IL17RA, LYL1, GYPC, ANXA4, YIPF2, TLX1, FARS2, RAB30, RNF19B, NR0B2, RAB12, TFEC, NELFE, AJUBA, CARD14, ABCD2, PAX8, TMBIM4, ZFP36, ADGRL2, PCNP,
VTI1B, SLC25A5, HCAR2, CXCR5, HUNK, RSU1, SUCNR1, EPN1, WIPI1, NKRF, GDI1, UBE2V2, RNF34, ATP5MC3, CRTAM, RAB40AL, MAPK13, FGF20, MATK, PALM, RHOBTB2, APC2, DDX5, HMCN1, MKLN1,
CUL7, PIGT, MIR181C, MIR148B, PPP1R13B, SLC35A1, OSBPL3, PRMT3, RENBP, MT1B, CLDN9, DEFB105B, KLF5, MAP6, SNTG1, DMKN, GNGT2, FXYD5, ZNF224, STX3, HAUS3, SORT1, PLD1, EPHA5, TNRC6A,
DOK4, FDCSP, GFRA3, PRKAR1B, HBS1L, EPHA8, NUF2, TUBB2B, CXCL17, RPL4, MAP2K6, FAU, PCSK1, IFNGR1, PARD3, VPS4B, BRMS1, UBR1, BAZ2A, BRMS1L, CD3D, MID1, XCL1, MT1H, KALRN,
CEP104, TCEA1, RABAC1, ETV1, STT3A, TICAM1, LOXL4, CLTA, HMBOX1, PRELP, SLC5A1, KCNK10, SEMA6D, PLP2, SEMA4C, RAPGEF5, RELN, DBNL, DCC, CNOT1, CDK20, IL17C, SESN1, SSNA1, DNAJA1,
ALG10, ARSD, NLRC4, PRKCH, PTF1A, ARHGEF5, GGA1, DNPH1, LRRC39, AIM2, SCRIB, NRCAM, RAD23B, NPNT, FKTN, RFFL, PFKP, LOXL3, USP53, HES7, FLT3LG, GJA3, TUBB2A, SMARCE1, SCNN1A,
CCL24, GSX1, ARG2, EPHB6, C1GALT1C1, THEM5, HYAL1, RPL7A, NMBR, DNPEP, SLC16A6, C2, CCNT1, ECHS1, ARSL, IKBKE, SDC3, CAPN7, PLCG2, DERL3, TRPS1, ACVR1, LPAR4, CTRC, CDC25B,
SEMA7A, UBE2A, AP1AR, LOXL1, GHRHR, FBXL22, RBM24, GPM6A, RALB, TACC3, GET1, CDKN3, COX10, FANCL, CEP70, BDP1, C1QTNF6, CLCN2, PPOX, CREB3L2, FAT4, RGCC, CYP26A1, SUB1, TMEM74,
ASPM, SIAH2, CCDC9B, TENM2, SLC22A9, BARX1, P2RY10, ISL2, NRTN, PPP1R3E, CCNC, MIR15B, USP18, DGCR8, RETNLB, KCNJ9, SLC22A11, AOAH, GPBAR1, GNPTAB, PABPC1, RMDN3, STX6, WRN, FGF11,
SPOCK1, GBP5, USP8, NARS1, FILIP1L, ELF4, LY9, XYLT2, AHI1, PKN2, ADCYAP1R1, UBA1, IER3, GNAL, UBTF, USE1, LRCH4, CYB5R3, IFT122, PDE6D, DERA, PSMA2, CUTA, TRIM25, IBSP,
ANXA2R, HEBP1, CD274, ESYT3, TRIM54, MIRLET7B, FBXO2, RHOQ, OSBP, IKBKG, HNRNPU, LAMA1, MIR93, STN1, EXOSC10, CEACAM5, TEAD1, PTPRA, POLE, CLPS, NRN1, BHMT, PSG5, GJB3, C1QTNF12,
HELZ, RASSF1, TBCE, ORM1, GALP, RBP3, LYST, OR3A1, IFIT1, CORO1A, AGAP3, ADGRE5, DCD, RAB2A, MIRLET7E, OBSL1, TADA3, RREB1, RLN1, HLA-DPA1, ZNF185, DLG2, FUT9, CWC15, CLDN4,
WNT9A, CHST11, TFAP2C, SIVA1, GMEB1, IGHV3-21, IFNAR2, CHID1, STMN1, MT1G, RFK, SOX6, LIPA, HACD3, SDCBP, MYL6B, SELENOM, KRT14, LPCAT2, MIR100, HGD, ADAMTS5, NAB1, RAB37, DVL3,
PERP, SLC25A46, MT1E, COQ4, ZFAT, SOX8, TSPAN4, SMYD5, COL11A1, RPGRIP1L, VNN1, ULBP1, TRIAP1, ATRX, PARVA, PRKCSH, ABRAXAS2, KLRD1, NCAN, HMBS, CTAG2, MOG, YBX3, HMMR, MRI1,
CDK7, RNF41, PPID, IGLV7-43, SETD5, MAP3K7, LAMB1, STAT5B, LYPLA1, CCNE2, SEPHS1, SEMA4A, SCN2B, DHDH, AK6, SACK1H, ENTPD8, JPT2, THEM4, HOMER1, ZDHHC21, STK25, ARID1A, SNX21, IGHV3-66,
ATL1, SH2D2A, PTPRO, HDAC8, DYDC1, TMIGD2, GPC3, SLC35A2, CHRM4, TGS1, CYS1, REXO2, ARMC10, CLDN6, ADD1, KRT86, STXBP5, PPP1R16B, QSOX1, SH2D4B, PPCS, RAB8A, HES6, HHAT, SLFN5,
ABR, NLN, NISCH, DIPK1C, DIPK1A, MMP26, SELENON, ANO2, CDC5L, GABRD, FBXW10B, SPARCL1, BNC1, KIF21A, LIMK2, ADD3, DIPK1B, PID1, PSMA6, GAGE12F, MST1, DDX39B, IL31, TCN2, G0S2,
TNFRSF10A, IFI44, MIR31, CD22, MORF4, MAP3K12, ALDH1A3, EPS8, OVGP1, AIP, SPINT1, CACNG1, C1QTNF9, IL17F, STX11, BEST4, SLC23A1, KAT8, FCGR2B, SLC1A1, MYO5A, SLC36A4, PYCR1, CST4, RBM23,
AKAP11, KCNK4, MSMB, CLEC11A, KCTD6, PTOV1, RCC2, RRAS2, NEFH, EHD1, TERF1, CAMK2D, NEK4, HDX, CCL15, APOL4, MIB1, GPR135, FMO1, POFUT2, DBN1, MIB2, IL4R, DIPK2A, SLC19A2,
TRAF4, NPW, IFNL3, NNAT, HS3ST3B1, GPX6, LUZP6, PTGDR2, CAMK2N2, INHA, SIAH1, XYLT1, NRXN1, AKAP10, PSMD13, RBL2, ITSN1, DLEC1, SEMA5A, E2F2, GLRA1, NUCKS1, MATN4, GPX8, TIMM23,
CDC25C, MYLK4, MTRR, GDF3, DSCAM, NOL9, IKBIP, DEXI, CAPRIN2, IL27RA, ATP5F1A, UQCRH, PPP1R16A, IFT27, CDKN2C, SLC25A37, METRN, BCKDHA, JPT1, CPLX1, FOXF2, PA2G4, CD160, MMP15, FXR1,
ENTPD3, DTNA, EGFL8, CDX1, SETDB1, BATF2, TMOD3, CDK5
